# POU2F2 (POU class 2 homeobox 2) (part 2 of 4)

Organism: Homo sapiens
Source: GTRD 20.06
Method: at least one ChIP-seq meta-cluster of the factor in the promoter, -1000 to +100 bp from the transcription start site

Bound genes, continued:
ENSG00000184220, ENSG00000184414, ENSG00000186184, ENSG00000186301, ENSG00000186448, ENSG00000186854, ENSG00000188002, ENSG00000188185, ENSG00000196096, ENSG00000196295, ENSG00000196301, ENSG00000196605, ENSG00000196826, ENSG00000197099, ENSG00000197536, ENSG00000197912, ENSG00000197943, ENSG00000198948, ENSG00000200084, ENSG00000200895, ENSG00000202360, ENSG00000203321, ENSG00000203395, ENSG00000203441, ENSG00000203497,
ENSG00000203546, ENSG00000203709, ENSG00000203761, ENSG00000203804, ENSG00000204685, ENSG00000205464, ENSG00000205534, ENSG00000205794, ENSG00000206417, ENSG00000206828, ENSG00000212127, ENSG00000213172, ENSG00000213204, ENSG00000213228, ENSG00000213297, ENSG00000213561, ENSG00000213888, ENSG00000213904, ENSG00000213999, ENSG00000214145, ENSG00000214265, ENSG00000214347, ENSG00000214369, ENSG00000214439, ENSG00000214533,
ENSG00000214546, ENSG00000214772, ENSG00000214900, ENSG00000215067, ENSG00000215154, ENSG00000215447, ENSG00000215464, ENSG00000215838, ENSG00000215878, ENSG00000216775, ENSG00000217643, ENSG00000217801, ENSG00000217825, ENSG00000218018, ENSG00000218048, ENSG00000219163, ENSG00000220412, ENSG00000220804, ENSG00000223282, ENSG00000223473, ENSG00000223478, ENSG00000223508, ENSG00000223546, ENSG00000223635, ENSG00000223653,
ENSG00000223725, ENSG00000223734, ENSG00000223745, ENSG00000223768, ENSG00000223799, ENSG00000224032, ENSG00000224043, ENSG00000224093, ENSG00000224157, ENSG00000224220, ENSG00000224238, ENSG00000224311, ENSG00000224358, ENSG00000224407, ENSG00000224467, ENSG00000224505, ENSG00000224535, ENSG00000224555, ENSG00000224758, ENSG00000224897, ENSG00000225205, ENSG00000225336, ENSG00000225506, ENSG00000225511, ENSG00000225701,
ENSG00000225760, ENSG00000225806, ENSG00000225880, ENSG00000225885, ENSG00000225969, ENSG00000225975, ENSG00000225979, ENSG00000226200, ENSG00000226314, ENSG00000226355, ENSG00000226419, ENSG00000226441, ENSG00000226747, ENSG00000226803, ENSG00000226853, ENSG00000226856, ENSG00000226859, ENSG00000226864, ENSG00000226942, ENSG00000226944, ENSG00000226968, ENSG00000227014, ENSG00000227036, ENSG00000227195, ENSG00000227262,
ENSG00000227398, ENSG00000227508, ENSG00000227540, ENSG00000227543, ENSG00000227671, ENSG00000227706, ENSG00000227710, ENSG00000227775, ENSG00000227799, ENSG00000227803, ENSG00000227925, ENSG00000228015, ENSG00000228043, ENSG00000228141, ENSG00000228144, ENSG00000228175, ENSG00000228261, ENSG00000228265, ENSG00000228274, ENSG00000228293, ENSG00000228318, ENSG00000228327, ENSG00000228393, ENSG00000228432, ENSG00000228485,
ENSG00000228624, ENSG00000228639, ENSG00000228782, ENSG00000228801, ENSG00000228839, ENSG00000229097, ENSG00000229140, ENSG00000229291, ENSG00000229388, ENSG00000229498, ENSG00000229715, ENSG00000229723, ENSG00000229766, ENSG00000229862, ENSG00000229931, ENSG00000229947, ENSG00000229989, ENSG00000230084, ENSG00000230124, ENSG00000230138, ENSG00000230140, ENSG00000230155, ENSG00000230157, ENSG00000230161, ENSG00000230185,
ENSG00000230216, ENSG00000230284, ENSG00000230310, ENSG00000230337, ENSG00000230530, ENSG00000230593, ENSG00000230607, ENSG00000230612, ENSG00000230641, ENSG00000230658, ENSG00000230731, ENSG00000230832, ENSG00000230866, ENSG00000230955, ENSG00000231154, ENSG00000231170, ENSG00000231188, ENSG00000231292, ENSG00000231294, ENSG00000231304, ENSG00000231424, ENSG00000231471, ENSG00000231544, ENSG00000231547, ENSG00000231703,
ENSG00000231770, ENSG00000231793, ENSG00000231856, ENSG00000231881, ENSG00000232065, ENSG00000232104, ENSG00000232445, ENSG00000232725, ENSG00000232874, ENSG00000232909, ENSG00000233058, ENSG00000233108, ENSG00000233170, ENSG00000233246, ENSG00000233396, ENSG00000233483, ENSG00000233509, ENSG00000233626, ENSG00000233672, ENSG00000233720, ENSG00000233723, ENSG00000233730, ENSG00000233797, ENSG00000233806, ENSG00000233825,
ENSG00000233902, ENSG00000233975, ENSG00000234036, ENSG00000234062, ENSG00000234142, ENSG00000234174, ENSG00000234494, ENSG00000234509, ENSG00000234663, ENSG00000234678, ENSG00000234685, ENSG00000234699, ENSG00000234816, ENSG00000234832, ENSG00000234999, ENSG00000235013, ENSG00000235058, ENSG00000235151, ENSG00000235181, ENSG00000235189, ENSG00000235214, ENSG00000235237, ENSG00000235354, ENSG00000235361, ENSG00000235371,
ENSG00000235501, ENSG00000235665, ENSG00000235790, ENSG00000235811, ENSG00000235848, ENSG00000235944, ENSG00000235988, ENSG00000236008, ENSG00000236021, ENSG00000236107, ENSG00000236200, ENSG00000236269, ENSG00000236318, ENSG00000236352, ENSG00000236514, ENSG00000236591, ENSG00000236617, ENSG00000236847, ENSG00000236869, ENSG00000236890, ENSG00000237021, ENSG00000237042, ENSG00000237054, ENSG00000237092, ENSG00000237193,
ENSG00000237298, ENSG00000237753, ENSG00000237775, ENSG00000237786, ENSG00000237879, ENSG00000237945, ENSG00000237947, ENSG00000237980, ENSG00000238045, ENSG00000238063, ENSG00000238094, ENSG00000238166, ENSG00000238287, ENSG00000238290, ENSG00000239523, ENSG00000239569, ENSG00000239899, ENSG00000239969, ENSG00000239985, ENSG00000240050, ENSG00000240063, ENSG00000240163, ENSG00000240180, ENSG00000240429, ENSG00000240579,
ENSG00000240875, ENSG00000241146, ENSG00000241641, ENSG00000241721, ENSG00000242073, ENSG00000242162, ENSG00000242244, ENSG00000242337, ENSG00000242444, ENSG00000242735, ENSG00000242948, ENSG00000243024, ENSG00000243479, ENSG00000243501, ENSG00000243766, ENSG00000244153, ENSG00000244560, ENSG00000244573, ENSG00000244627, ENSG00000244879, ENSG00000245059, ENSG00000245261, ENSG00000245281, ENSG00000245322, ENSG00000245468,
ENSG00000245526, ENSG00000245552, ENSG00000245694, ENSG00000245750, ENSG00000245904, ENSG00000245910, ENSG00000245958, ENSG00000246250, ENSG00000246263, ENSG00000246323, ENSG00000246560, ENSG00000246889, ENSG00000246982, ENSG00000247199, ENSG00000247324, ENSG00000247735, ENSG00000248092, ENSG00000248101, ENSG00000248121, ENSG00000248161, ENSG00000248275, ENSG00000248503, ENSG00000248537, ENSG00000248571, ENSG00000248587,
ENSG00000248925, ENSG00000248993, ENSG00000249069, ENSG00000249085, ENSG00000249096, ENSG00000249112, ENSG00000249141, ENSG00000249240, ENSG00000249249, ENSG00000249334, ENSG00000249372, ENSG00000249494, ENSG00000249738, ENSG00000249743, ENSG00000249881, ENSG00000249898, ENSG00000250061, ENSG00000250159, ENSG00000250244, ENSG00000250264, ENSG00000250299, ENSG00000250562, ENSG00000250600, ENSG00000250634, ENSG00000250740,
ENSG00000250770, ENSG00000250900, ENSG00000250938, ENSG00000251131, ENSG00000251151, ENSG00000251279, ENSG00000251298, ENSG00000251357, ENSG00000251396, ENSG00000251535, ENSG00000252139, ENSG00000252211, ENSG00000252839, ENSG00000253133, ENSG00000253172, ENSG00000253234, ENSG00000253269, ENSG00000253320, ENSG00000253395, ENSG00000253535, ENSG00000253549, ENSG00000253582, ENSG00000253603, ENSG00000253618, ENSG00000253631,
ENSG00000253633, ENSG00000253653, ENSG00000253666, ENSG00000253669, ENSG00000253695, ENSG00000253720, ENSG00000253817, ENSG00000253820, ENSG00000253852, ENSG00000253906, ENSG00000253920, ENSG00000253924, ENSG00000254027, ENSG00000254240, ENSG00000254274, ENSG00000254363, ENSG00000254635, ENSG00000254638, ENSG00000254699, ENSG00000254732, ENSG00000254860, ENSG00000254893, ENSG00000254929, ENSG00000254979, ENSG00000255045,
ENSG00000255073, ENSG00000255093, ENSG00000255104, ENSG00000255121, ENSG00000255136, ENSG00000255139, ENSG00000255145, ENSG00000255198, ENSG00000255234, ENSG00000255236, ENSG00000255254, ENSG00000255292, ENSG00000255339, ENSG00000255432, ENSG00000255508, ENSG00000255513, ENSG00000255517, ENSG00000255518, ENSG00000255533, ENSG00000255539, ENSG00000255568, ENSG00000255663, ENSG00000255760, ENSG00000255790, ENSG00000255835,
ENSG00000255872, ENSG00000255966, ENSG00000255968, ENSG00000255992, ENSG00000256028, ENSG00000256030, ENSG00000256100, ENSG00000256128, ENSG00000256155, ENSG00000256164, ENSG00000256206, ENSG00000256377, ENSG00000256407, ENSG00000256500, ENSG00000256566, ENSG00000256591, ENSG00000256632, ENSG00000256646, ENSG00000256664, ENSG00000256725, ENSG00000256810, ENSG00000256825, ENSG00000256861, ENSG00000256950, ENSG00000256966,
ENSG00000257052, ENSG00000257135, ENSG00000257155, ENSG00000257221, ENSG00000257252, ENSG00000257303, ENSG00000257327, ENSG00000257341, ENSG00000257355, ENSG00000257379, ENSG00000257390, ENSG00000257433, ENSG00000257514, ENSG00000257718, ENSG00000257800, ENSG00000257808, ENSG00000257921, ENSG00000258017, ENSG00000258048, ENSG00000258082, ENSG00000258101, ENSG00000258186, ENSG00000258230, ENSG00000258256, ENSG00000258285,
ENSG00000258311, ENSG00000258325, ENSG00000258376, ENSG00000258446, ENSG00000258457, ENSG00000258465, ENSG00000258539, ENSG00000258568, ENSG00000258623, ENSG00000258633, ENSG00000258653, ENSG00000258658, ENSG00000258666, ENSG00000258674, ENSG00000258677, ENSG00000258704, ENSG00000258957, ENSG00000258999, ENSG00000259003, ENSG00000259054, ENSG00000259060, ENSG00000259066, ENSG00000259080, ENSG00000259088, ENSG00000259132,
ENSG00000259164, ENSG00000259215, ENSG00000259288, ENSG00000259316, ENSG00000259347, ENSG00000259348, ENSG00000259354, ENSG00000259425, ENSG00000259467, ENSG00000259474, ENSG00000259500, ENSG00000259522, ENSG00000259557, ENSG00000259577, ENSG00000259595, ENSG00000259685, ENSG00000259703, ENSG00000259709, ENSG00000259712, ENSG00000259763, ENSG00000259784, ENSG00000259788, ENSG00000259799, ENSG00000259826, ENSG00000259827,
ENSG00000259918, ENSG00000259943, ENSG00000259953, ENSG00000259984, ENSG00000260000, ENSG00000260018, ENSG00000260031, ENSG00000260057, ENSG00000260093, ENSG00000260101, ENSG00000260170, ENSG00000260173, ENSG00000260233, ENSG00000260285, ENSG00000260342, ENSG00000260404, ENSG00000260430, ENSG00000260479, ENSG00000260493, ENSG00000260498, ENSG00000260519, ENSG00000260537, ENSG00000260565, ENSG00000260608, ENSG00000260657,
ENSG00000260669, ENSG00000260729, ENSG00000260735, ENSG00000260774, ENSG00000260778, ENSG00000260782, ENSG00000260806, ENSG00000260828, ENSG00000260861, ENSG00000260874, ENSG00000260927, ENSG00000261002, ENSG00000261071, ENSG00000261147, ENSG00000261202, ENSG00000261220, ENSG00000261242, ENSG00000261349, ENSG00000261416, ENSG00000261423, ENSG00000261431, ENSG00000261459, ENSG00000261471, ENSG00000261485, ENSG00000261553,
ENSG00000261717, ENSG00000261779, ENSG00000261804, ENSG00000261832, ENSG00000261884, ENSG00000261886, ENSG00000262099, ENSG00000262304, ENSG00000262481, ENSG00000262583, ENSG00000262587, ENSG00000262633, ENSG00000262660, ENSG00000262728, ENSG00000262810, ENSG00000262879, ENSG00000263020, ENSG00000263063, ENSG00000263212, ENSG00000263293, ENSG00000263307, ENSG00000263620, ENSG00000263627, ENSG00000263809, ENSG00000263884,
ENSG00000263917, ENSG00000263934, ENSG00000264070, ENSG00000264148, ENSG00000264187, ENSG00000264300, ENSG00000264488, ENSG00000264538, ENSG00000264668, ENSG00000264772, ENSG00000264860, ENSG00000264920, ENSG00000265008, ENSG00000265118, ENSG00000265342, ENSG00000265451, ENSG00000265469, ENSG00000265818, ENSG00000266202, ENSG00000266865, ENSG00000266904, ENSG00000266929, ENSG00000266969, ENSG00000267001, ENSG00000267002,
ENSG00000267022, ENSG00000267048, ENSG00000267110, ENSG00000267140, ENSG00000267144, ENSG00000267174, ENSG00000267179, ENSG00000267228, ENSG00000267261, ENSG00000267268, ENSG00000267278, ENSG00000267280, ENSG00000267282, ENSG00000267312, ENSG00000267314, ENSG00000267321, ENSG00000267322, ENSG00000267334, ENSG00000267340, ENSG00000267360, ENSG00000267396, ENSG00000267402, ENSG00000267416, ENSG00000267475, ENSG00000267484,
ENSG00000267487, ENSG00000267519, ENSG00000267552, ENSG00000267581, ENSG00000267583, ENSG00000267598, ENSG00000267654, ENSG00000267699, ENSG00000267740, ENSG00000267751, ENSG00000267858, ENSG00000267986, ENSG00000268061, ENSG00000268107, ENSG00000268133, ENSG00000268163, ENSG00000268173, ENSG00000268230, ENSG00000268266, ENSG00000268364, ENSG00000268400, ENSG00000268643, ENSG00000268744, ENSG00000268750, ENSG00000268758,
ENSG00000268804, ENSG00000268858, ENSG00000269038, ENSG00000269054, ENSG00000269107, ENSG00000269139, ENSG00000269145, ENSG00000269181, ENSG00000269188, ENSG00000269243, ENSG00000269307, ENSG00000269388, ENSG00000269403, ENSG00000269473, ENSG00000269476, ENSG00000269514, ENSG00000269590, ENSG00000269646, ENSG00000269749, ENSG00000269755, ENSG00000269859, ENSG00000269921, ENSG00000269954, ENSG00000269961, ENSG00000269968,
ENSG00000270024, ENSG00000270136, ENSG00000270149, ENSG00000270177, ENSG00000270269, ENSG00000270316, ENSG00000270330, ENSG00000270513, ENSG00000270604, ENSG00000270673, ENSG00000270708, ENSG00000270748, ENSG00000270753, ENSG00000270775, ENSG00000271040, ENSG00000271099, ENSG00000271119, ENSG00000271361, ENSG00000271380, ENSG00000271443, ENSG00000271538, ENSG00000271569, ENSG00000271680, ENSG00000271727, ENSG00000271741,
ENSG00000271853, ENSG00000271855, ENSG00000271888, ENSG00000271918, ENSG00000271938, ENSG00000271991, ENSG00000272053, ENSG00000272081, ENSG00000272086, ENSG00000272104, ENSG00000272146, ENSG00000272162, ENSG00000272172, ENSG00000272192, ENSG00000272195, ENSG00000272205, ENSG00000272250, ENSG00000272259, ENSG00000272269, ENSG00000272273, ENSG00000272384, ENSG00000272410, ENSG00000272438, ENSG00000272446, ENSG00000272459,
ENSG00000272524, ENSG00000272525, ENSG00000272556, ENSG00000272562, ENSG00000272617, ENSG00000272645, ENSG00000272647, ENSG00000272657, ENSG00000272662, ENSG00000272663, ENSG00000272677, ENSG00000272721, ENSG00000272741, ENSG00000272752, ENSG00000272772, ENSG00000272853, ENSG00000272869, ENSG00000272888, ENSG00000272894, ENSG00000272916, ENSG00000272917, ENSG00000272921, ENSG00000272931, ENSG00000272933, ENSG00000272967,
ENSG00000272980, ENSG00000272994, ENSG00000273004, ENSG00000273015, ENSG00000273025, ENSG00000273049, ENSG00000273106, ENSG00000273154, ENSG00000273155, ENSG00000273167, ENSG00000273179, ENSG00000273184, ENSG00000273189, ENSG00000273217, ENSG00000273269, ENSG00000273270, ENSG00000273272, ENSG00000273299, ENSG00000273432, ENSG00000273654, ENSG00000273674, ENSG00000273734, ENSG00000273860, ENSG00000274075, ENSG00000274259,
ENSG00000274381, ENSG00000274430, ENSG00000274605, ENSG00000274760, ENSG00000274798, ENSG00000274874, ENSG00000275033, ENSG00000275069, ENSG00000275198, ENSG00000275254, ENSG00000275386, ENSG00000275406, ENSG00000275625, ENSG00000275674, ENSG00000275693, ENSG00000275942, ENSG00000275948, ENSG00000275981, ENSG00000276089, ENSG00000276100, ENSG00000276116, ENSG00000276302, ENSG00000276609, ENSG00000276784, ENSG00000276991,
ENSG00000277035, ENSG00000277072, ENSG00000277108, ENSG00000277324, ENSG00000277460, ENSG00000277465, ENSG00000277479, ENSG00000277496, ENSG00000277511, ENSG00000277602, ENSG00000277715, ENSG00000277782, ENSG00000277830, ENSG00000277922, ENSG00000277948, ENSG00000277967, ENSG00000278013, ENSG00000278050, ENSG00000278144, ENSG00000278813, ENSG00000278861, ENSG00000278863, ENSG00000278952, ENSG00000278953, ENSG00000278963,
ENSG00000279023, ENSG00000279048, ENSG00000279069, ENSG00000279114, ENSG00000279119, ENSG00000279140, ENSG00000279157, ENSG00000279164, ENSG00000279198, ENSG00000279212, ENSG00000279227, ENSG00000279259, ENSG00000279296, ENSG00000279306, ENSG00000279329, ENSG00000279368, ENSG00000279397, ENSG00000279407, ENSG00000279412, ENSG00000279430, ENSG00000279431, ENSG00000279446, ENSG00000279491, ENSG00000279576, ENSG00000279581,
ENSG00000279584, ENSG00000279591, ENSG00000279601, ENSG00000279602, ENSG00000279613, ENSG00000279631, ENSG00000279673, ENSG00000279691, ENSG00000279708, ENSG00000279753, ENSG00000279775, ENSG00000279799, ENSG00000279840, ENSG00000279865, ENSG00000279879, ENSG00000279886, ENSG00000279901, ENSG00000279909, ENSG00000279988, ENSG00000280129, ENSG00000280138, ENSG00000280161, ENSG00000280187, ENSG00000280194, ENSG00000280229,
ENSG00000280277, ENSG00000280303, ENSG00000280326, ENSG00000280331, ENSG00000280365, ENSG00000280367, ENSG00000280400, ENSG00000280407, ENSG00000280417, ENSG00000280426, ENSG00000280440, ENSG00000280530, ENSG00000280571, ENSG00000280607, ENSG00000280671, ENSG00000280734, ENSG00000280755, ENSG00000280890, ENSG00000280916, ENSG00000280987, ENSG00000281010, ENSG00000281126, ENSG00000281311, ENSG00000281501, ENSG00000281741,
ENSG00000281760, ENSG00000282199, ENSG00000282381, ENSG00000282682, ENSG00000282827, ENSG00000282836, ENSG00000282988, ENSG00000283138, ENSG00000283189, ENSG00000283201, ENSG00000283208, ENSG00000283224, ENSG00000283352, ENSG00000283411, ENSG00000283467, ENSG00000283515, ENSG00000283549, ENSG00000283580, ENSG00000283590, ENSG00000283618, ENSG00000283635, ENTPD1, ENTPD1-AS1, ENTPD3-AS1, ENTPD5,
ENTPD6, ENTPD7, ENTR1, ENTREP3, ENY2, EOLA1, EOLA1-DT, EOLA2, EOLA2-DT, EP300, EP400, EP400P1, EPB41L4B, EPB41L5, EPC1, EPC1-AS1, EPC2, EPCIP-AS1, EPDR1, EPG5, EPHB1, EPHB3, EPM2A, EPM2A-DT, EPM2AIP1,
EPN1, EPN2-AS1, EPOR, EPS15, EPS15L1, EPS8, ERAL1, ERAP1, ERBB2, ERBIN, ERC1, ERC2, ERCC1, ERCC2, ERCC3, ERCC4, ERCC5, ERCC6, ERCC6L, ERCC6L2, ERCC6L2-AS1, ERF, ERGIC2, ERH, ERI1,
ERI2, ERICH1, ERICH3, ERICH6, ERICH6-AS1, ERLIN1, ERLIN2, ERMAP, ERMARD, ERMN, ERN1, ERO1A, ERO1B, ERP27, ERP29, ERP44, ERRFI1, ERV3-1, ERVK3-1, ESAM, ESAM-AS1, ESCO2, ESD, ESF1, ESPL1,
ESPN, ESR2, ESRRA, ESRRG, ESS2, ESYT1, ESYT2, ETAA1, ETF1, ETFA, ETFB, ETFRF1, ETNK1, ETNK1-DT, ETS1, ETV2, ETV3, ETV5, ETV6, EVI5L, EVL, EWSR1, EXD1, EXD2, EXD3,
EXO1, EXO5, EXOC1, EXOC2, EXOC3, EXOC3L1, EXOC4, EXOC7, EXOC8, EXOG, EXOSC1, EXOSC10, EXOSC2, EXOSC3, EXOSC5, EXOSC6, EXOSC7, EXOSC8, EXOSC9, EXPH5, EXT1, EXT2, EXTL3, EYA3, EZH2,
EZR, F11, F12, F2RL3, FA2H, FAABTP, FAAP100, FAAP20, FAAP24, FABP5, FABP5P3, FABP5P5, FADD, FADS2, FADS3, FAF1, FAF2, FAHD1, FAHD2A, FAIM, FALEC, FAM107B, FAM110A, FAM111A, FAM111A-DT,
FAM111B, FAM114A2, FAM117A, FAM117B, FAM120A, FAM120AOS, FAM120B, FAM131A, FAM131B-AS2, FAM131C, FAM133B, FAM135A, FAM13A, FAM13B, FAM149B1, FAM151B, FAM151B-DT, FAM156A, FAM161B, FAM162A, FAM167A, FAM168A, FAM168B, FAM174A, FAM174A-DT,
FAM174B, FAM174C, FAM177B, FAM185A, FAM193B, FAM199X, FAM204A, FAM215A, FAM216A, FAM217B, FAM218A, FAM219A, FAM219B, FAM21EP, FAM220A, FAM221A, FAM222A, FAM222B, FAM227A, FAM227B, FAM228B, FAM229B, FAM234A, FAM241A, FAM32A,
FAM3A, FAM3C, FAM43A, FAM47E, FAM66B, FAM76A, FAM76B, FAM81A, FAM86B3P, FAM86FP, FAM86HP, FAM86JP, FAM8A1, FAM91A1, FAN1, FANCA, FANCB, FANCD2, FANCG, FANCL, FANCM, FAR1, FARP2, FARS2, FARSA,
FAS, FASN, FASTK, FASTKD1, FASTKD2, FASTKD3, FASTKD4, FASTKD5, FAU, FBF1, FBL, FBLN1, FBN1, FBN1-DT, FBXL12, FBXL13, FBXL14, FBXL17, FBXL18, FBXL19, FBXL5, FBXL6, FBXL9P, FBXO11, FBXO15,
FBXO16, FBXO17, FBXO2, FBXO21, FBXO22, FBXO24, FBXO25, FBXO28, FBXO3, FBXO30, FBXO31, FBXO33, FBXO34, FBXO34-AS1, FBXO36, FBXO38, FBXO39, FBXO4, FBXO41, FBXO42, FBXO43, FBXO44, FBXO45, FBXO46, FBXO47,
FBXO48, FBXO5, FBXO6, FBXO9, FBXW11, FBXW2, FBXW5, FBXW7, FBXW8, FBXW9, FCER2, FCF1, FCGRT, FCHO1, FCHO2, FCHSD1, FCHSD2, FCMR, FCRL2, FCRL3, FCRL4, FCRLA, FCSK, FDFT1, FDPS,
FDX2, FDXR, FEM1A, FEM1B, FEN1, FENDRR, FER, FERMT3, FERRY3, FGD2, FGD4, FGD5-AS1, FGD6, FGF14-AS2, FGF14-IT1, FGF17, FGF18, FGF7, FGF8, FGF9, FGFBP2, FGFBP3, FGFR1, FGFR1OP2, FGGY,
FGL2, FGR, FH, FHIP1B, FHL1P1, FHOD1, FIBP, FIG4, FIGNL1, FILIP1L, FIRRE, FIRRM, FIS1, FITM2, FKBP14, FKBP15, FKBP2, FKBP3, FKBP4, FKBP5, FKBP8, FKBPL, FKTN, FKTN-AS1, FLCN,
FLI1, FLII, FLJ13224, FLJ30679, FLJ33534, FLJ38576, FLNA, FLNB, FLNC-AS1, FLOT1, FLRT3, FLT3LG, FLVCR1, FLVCR1-DT, FLYWCH1, FLYWCH2, FMC1, FMC1-LUC7L2, FMNL3, FMO4, FMO5, FN3KRP, FNBP1, FNBP4, FNDC1,
FNDC11, FNDC3A, FNDC3B, FNIP1, FNTA, FNTB, FO704657.1, FOCAD-AS1, FOS, FOSB, FOSL1, FOSL2, FOXJ1, FOXJ3, FOXK1, FOXK2, FOXN2, FOXN3, FOXO1, FOXO3, FOXO4, FOXP1, FOXRED1, FOXRED2, FOXS1,
FPGS, FPGT, FPGT-TNNI3K, FRA10AC1, FRAS1, FRAT1, FRAT2, FRG1, FRG1-DT, FRG1BP, FRG1CP, FRG1HP, FRMD4B, FRMD6, FRMD8, FRS2, FRS3, FSAF1, FSBP, FSCN1, FSD1L, FSD2, FSIP1, FSIP2, FSTL3,
FSTL5, FTCD, FTH1, FTL, FTSJ1, FTSJ3, FTX, FUBP1, FUNDC2, FUS, FUT8, FUZ, FXN, FXR1, FXR2, FXYD2, FYB1, FYCO1, FYN, FYRD1, FYTTD1, FZD1, FZD2, FZD5, FZD8,
FZD9, FZR1, G2E3, G3BP1, G3BP2, G6PC3, G6PD, GAA, GAB1, GAB2, GABARAP, GABARAPL2, GABPA, GABPB1, GABPB2, GABRA6, GABRB2, GADD45A, GADD45B, GADD45G, GADD45GIP1, GAK, GALE, GALK2, GALM,
GALNS, GALNT10, GALNT2, GALNT6, GALNT7-DT, GALT, GANAB, GANC, GAPDH, GAPVD1, GAR1, GAR1-DT, GAREM2, GARIN5A, GARS1, GART, GAS1, GAS2, GAS5, GAS7, GATA3, GATA3-AS1, GATAD2A, GATAD2B, GATB,
GATC, GATD1, GATD1-DT, GATM, GBA1, GBA1LP, GBF1, GBP4, GBP6, GCA, GCC1, GCC2, GCC2-AS1, GCFC2, GCH1, GCHFR, GCLC, GCLM, GCN1, GCNT1, GCSAM, GDAP1, GDAP2, GDE1, GDF11,
GDF15, GDF5, GDF9, GDI1, GDI2, GDPGP1, GEM, GEMIN2, GEMIN4, GEMIN5, GEMIN6, GEMIN7, GEMIN8, GEN1, GET3, GET4, GFER, GFI1, GFI1B, GFM1, GFM2, GFOD1, GFOD2, GFPT1, GFUS,
GGA1, GGA2, GGACT, GGCT, GGCTP1, GGCX, GGH, GGNBP2, GGPS1, GGT1, GH1, GHDC, GHET1, GHRHR, GHRL, GID4, GID8, GIGYF2, GIHCG, GIMAP2, GIN1, GINM1, GINS1, GINS2, GINS3,
GINS4, GIPC2, GIPR, GIRGL, GIT2, GK, GK5, GLA, GLB1, GLB1L, GLCCI1, GLDC, GLG1, GLI1, GLI3, GLI4, GLIPR1, GLIPR1L1, GLIPR1L2, GLMN, GLMP, GLO1, GLOD4, GLRX, GLS,
GLT8D1, GLT8D2, GLTC1, GLUD1, GLUD1P3, GLUL, GLYATL1-AS1, GLYCTK, GLYR1, GM2A, GMCL1, GMFB, GMFG, GMIP, GMNN, GMPPA, GMPR2, GMPS, GNA13, GNA14-AS1, GNA15-DT, GNAI2, GNAI3, GNAL, GNAS,
GNAS-AS1, GNAT1, GNB1, GNB1-DT, GNB1L, GNB2, GNB3, GNB5, GNE, GNG10, GNG2, GNG5, GNG7, GNGT2, GNL1, GNL2, GNL3, GNL3L, GNPAT, GNPNAT1, GNPTAB, GNPTG, GNRHR2, GNS, GOLGA1,
GOLGA2, GOLGA3, GOLGA5, GOLGA7, GOLGA8A, GOLGA8B, GOLGB1, GOLPH3, GOLPH3L, GOLT1B, GON4L, GON7, GORASP1, GORASP2, GOSR1, GOSR2, GOT1, GOT1-DT, GPALPP1, GPAM, GPANK1, GPAT4, GPATCH2, GPATCH2L, GPATCH3,
GPATCH4, GPATCH8, GPBP1, GPBP1L1, GPC2, GPCPD1, GPD1L, GPER1, GPHN, GPHRA, GPHRB, GPI, GPKOW, GPN1, GPN2, GPN3, GPNMB, GPR107, GPR108, GPR132, GPR137, GPR137B, GPR137C, GPR141, GPR15,
GPR155, GPR160, GPR171, GPR176, GPR176-DT, GPR18, GPR180, GPR183, GPR19, GPR199P, GPR35, GPR65, GPR89P, GPRC5B, GPRC5C, GPS1, GPS2, GPSM2, GPSM3, GPX1, GPX4, GRAMD1B, GRAMD1C, GRAMD2A, GRAP2,
GRB2, GRHPR, GRID1, GRIK4, GRINA, GRK1, GRK6, GRN, GRPEL1, GRPEL2, GRWD1, GSAP, GSDME, GSE1, GSK3A, GSK3B, GSK3B-DT, GSKIP, GSN, GSPT1, GSPT2, GSS, GSTA4, GSTCD, GSTK1,
GSTM1, GSTO1, GSTO2, GSTP1, GSTZ1, GTF2A1, GTF2A1-AS1, GTF2A2, GTF2B, GTF2F1, GTF2F2, GTF2H1, GTF2H2C, GTF2H3, GTF2H4, GTF2H5, GTF2I, GTF2IP12, GTF2IRD1P1, GTF3A, GTF3C1, GTF3C2, GTF3C2-AS2, GTF3C3, GTF3C5,
GTF3C6, GTPBP1, GTPBP2, GTPBP3, GTPBP4, GTPBP6, GTPBP8, GTSE1, GTSE1-DT, GTSF1, GUCD1, GUF1, GUK1, GUSB, GUSBP1, GUSBP11, GUSBP2, GVINP1, GXYLT1, GYS1, GZF1, H1-10, H1-2, H1-3, H1-4,
H1-5, H1-9P, H2AC10P, H2AC11, H2AC12, H2AC13, H2AC14, H2AC16, H2AC17, H2AC20, H2AC21, H2AC25, H2AC4, H2AC6, H2AC7, H2AC8, H2AC9P, H2AJ, H2AX, H2AZ1, H2AZ2, H2AZ2-DT, H2BC10, H2BC11, H2BC12,
H2BC13, H2BC14, H2BC15, H2BC16P, H2BC17, H2BC18, H2BC21, H2BC26, H2BC3, H2BC4, H2BC5, H2BC6, H2BC7, H2BC8, H2BC9, H3-3A, H3-3B, H3C1, H3C10, H3C11, H3C12, H3C13, H3C4, H3C7, H3P42,
H3P9, H4C1, H4C11, H4C12, H4C13, H4C16, H4C2, H4C4, H4C6, H4C8, H6PD, HAAO, HABP4, HACD2, HACE1, HACL1, HACL2, HADHA, HADHB, HAGH, HAGHL, HAPSTR1, HARBI1, HARS1, HARS2,
HASPIN, HAUS2, HAUS3, HAUS5, HAUS5-DT, HAUS6, HAUS8, HAVCR2, HBP1, HBS1L, HCAR3, HCFC1, HCFC1R1, HCFC2, HCG18, HCG22, HCG25, HCG27, HCK, HCLS1, HCP5, HCST, HDAC1, HDAC10, HDAC11,
HDAC11-AS1, HDAC2, HDAC4, HDAC4-AS1, HDAC5, HDAC6, HDAC7, HDAC8, HDAC9, HDDC2, HDDC3, HDGF, HDGFL2, HDGFL3, HDHD3, HDHD5, HDHD5-AS1, HDIP1, HDLBP, HEATR1, HEATR5A, HEATR5A-DT, HEBP2, HECA, HECTD1,
HECTD2, HECTD3, HECTD4, HECW2, HEG1, HELB, HELLS, HELQ, HELZ, HELZ2, HEMK1, HEMK2, HENMT1, HEPACAM2, HERC1, HERC3, HERC4, HERC5, HERC6, HERPUD1, HERPUD2, HERPUD2-AS1, HES1, HES6, HEXA,
HEXA-AS1, HEXB, HEXD, HEXIM1, HEXIM2, HGFAC, HGH1, HGS, HHAT, HHIP, HIBADH, HIBCH, HIC1, HID1, HIF1A, HIF1A-AS3, HIF1AN, HIGD1A, HIGD2A, HIGD2B, HIKESHI, HILPDA, HILPDA-AS1, HINT1, HINT2,
HINT3, HIP1, HIPK1, HIPK1-AS1, HIPK3, HIRA, HIRIP3, HIST1H3B, HIST1H3C, HIVEP1, HIVEP2, HIVEP3, HJURP, HLA-A, HLA-B, HLA-C, HLA-DMA, HLA-DMB, HLA-DOA, HLA-DPA1, HLA-DQA1, HLA-DQB1, HLA-DRA, HLA-DRB1, HLA-DRB5,
HLA-E, HLA-F, HLTF-AS1, HM13, HM13-IT1, HMBOX1, HMG20A, HMG20B, HMGA1, HMGB1, HMGB2, HMGB3, HMGB3P22, HMGCL, HMGCR, HMGCS1, HMGN1, HMGN2, HMGN3, HMGN3-AS1, HMGN5, HMGXB3, HMGXB4, HMMR, HMOX1,
HMOX2, HMSD, HMX2, HNF1A-AS1, HNF1B, HNRNPA1, HNRNPA2B1, HNRNPA3, HNRNPA3P16, HNRNPAB, HNRNPC, HNRNPD, HNRNPDL, HNRNPF, HNRNPH1, HNRNPH2, HNRNPH3, HNRNPK, HNRNPL, HNRNPLL, HNRNPM, HNRNPR, HNRNPU, HNRNPUL1, HNRNPUL2,
HNRNPUL2-BSCL2, HOMER1, HOMER2, HOOK1, HOOK2, HOOK3, HORMAD2, HORMAD2-AS1, HOXA10-HOXA9, HOXA13, HOXA6, HOXC10, HOXC4, HOXC5, HP1BP3, HPCA, HPCAL4, HPDL, HPGDS, HPRT1, HPS1, HPS4, HPS5, HPS6, HRAS,
HRH2, HROB, HS1BP3, HS2ST1, HS3ST3B1, HSBP1, HSCB, HSD11B1-AS1, HSD11B1L, HSD17B1-AS1, HSD17B10, HSD17B11, HSD17B12, HSD17B14, HSD17B4, HSD17B6, HSD17B7P2, HSD17B8, HSD3B7, HSDL1, HSDL2, HSF2, HSF2BP, HSH2D, HSP90AA1,
HSP90AB1, HSP90B1, HSPA13, HSPA14, HSPA1A, HSPA1B, HSPA1L, HSPA2, HSPA2-AS1, HSPA4, HSPA4L, HSPA5, HSPA5-DT, HSPA6, HSPA8, HSPA9, HSPB1, HSPB6, HSPBAP1, HSPBP1, HSPD1, HSPE1, HSPE1-MOB4, HSPH1, HTATIP2,
HTD2, HTR5A, HTT, HTT-AS, HUS1, HUWE1, HYAL3, HYCC1, HYCC2, HYLS1, HYOU1, HYPK, IARS1, IBA57, IBA57-DT, ICA1, ICA1L, ICAM1, ICAM2, ICAM4, ICAM4-AS1, ICAM5, ICE1, ICE2, ICMT,
ICMT-DT, ID2, ID2-AS1, ID3, IDE, IDH1, IDH1-AS1, IDH2, IDH3A, IDH3B, IDI1, IDNK, IDS, IER2, IER3, IER3IP1, IER5, IER5L, IFFO1, IFI16, IFI27L1, IFI27L2, IFI30, IFI35, IFI44,
IFI44L, IFI6, IFIT1, IFIT2, IFITM1, IFITM2, IFNAR1, IFNG-AS1, IFNGR1, IFRD1, IFRD2, IFT122, IFT140, IFT172, IFT20, IFT25, IFT38, IFT46, IFT52, IFT54, IFT56, IFT57, IFT70A, IFT70B, IFT74,
IFT80, IFT81, IFT88, IGBP1, IGDCC4, IGF1, IGF1R, IGF2BP3, IGF2R, IGFBP7, IGFLR1, IGHA1, IGHMBP2, IGHV1-2, IGHV1-24, IGHV1-3, IGHV1-58, IGHV1-69, IGHV1-69D, IGHV2-26, IGHV3-21, IGHV3-23, IGHV3-37, IGHV3-48, IGHV3-63,
IGHV5-78, IGHV7-27, IGHVIII-67-2, IGKC, IGKV1-8, IGKV1D-8, IGKV2-10, IGKV2-18, IGKV2-24, IGKV2-30, IGKV2D-18, IGKV2D-30, IGKV2D-40, IGKV3-20, IGKV4-1, IGLC2, IGLL5, IGLV1-47, IGLV3-10, IGLV3-16, IGLV3-19, IGLV3-25, IGLV3-27, IGLV3-6, IGLV3-9,
IGLV4-60, IGLV4-69, IGLV6-57, IGLV7-43, IGLV7-46, IGLV8-61, IGLVV-66, IGSF8, IK, IKBIP, IKBKB, IKBKB-DT, IKZF1, IKZF2, IKZF3, IKZF4, IKZF5, IL10RA, IL10RB, IL12A, IL12RB1, IL12RB2, IL13, IL15, IL16,
IL17RD, IL18R1, IL21R, IL23R, IL27, IL27RA, IL2RB, IL2RG, IL32, IL40, IL4I1, IL4R, IL5, IL5RA, IL6R-AS1, IL6ST, IL7, ILF2, ILF3, ILF3-DT, ILK, ILRUN, IMMP1L, IMMT, IMP3
